Organism: Homo sapiens
Source: miEAA, miRTarBase mature

microRNAs (8):
- hsa-miR-187-5p
- hsa-miR-29a-3p
- hsa-miR-3613-3p
- hsa-miR-548aa
- hsa-miR-548ap-3p
- hsa-miR-548e-5p
- hsa-miR-548p
- hsa-miR-548t-3p

microRNA set: GPR85
